Gene list: Henoch-Schoenlein Purpura
Species: Homo sapiens
Database: Harmonizome dataset DisGeNET Gene-Disease Associations
Link: https://www.disgenet.org/browser/0/1/0/C0034152
Set type: disease
Association: gene-disease associations curated from genetic association studies
Measurement: genetic association by data aggregation from genome-wide association and other genetic association studies

Genes (185):
ATXN3, HSP90AA1, DNAJB1, VCP, CIC, KIF5B, HSPA4, KIF5C, SPG7, EPHB2, MMP26, IL18BP, MIF, BICD2, GATA3, MBL2, CRMP1, SCGB1A1, ATL1, GRM1, UBA5, REEP1, VEGFA, SEC24D, SPG11,
PLAU, SPART, TUBB4A, ALS2, IL1B, CXCL5, PTPN22, TIMP4, HMGB1, MMP3, ESR1, CCL2, ITPR1, F2, AGTR1, C5AR1, NOS3, IL18, C1GALT1, HSPA1B, C9orf72, AGT, HLA-DRB1, CAPN1, KIF13B,
CFTR, MEFV, IFNG, SLC1A2, ICOS, HSPA2, UTRN, B4GALNT1, AP5Z1, CRP, TFG, PARP1, AP4B1, AFG3L2, DENR, SFXN1, IL6R, POU2F3, KIF1C, DNM1L, PON1, ASIC3, CSK, SPTAN1, NEFL,
HLA-A, SOD1, IL1RN, C3, ERLIN2, ZFYVE26, IL17A, GPT, ZFYVE27, REEP2, BCL6, ABCB6, NOS2, BCL2, DDHD2, ARHGEF5, RNF170, PNPLA6, TNF, CXCL10, ATAD3A, PLA2G6, IGFALS, ALB, HAVCR1,
DNMT1, PLD3, KIF1A, MTHFR, MGAT5, HAVCR2, SLC2A1, CXCL8, IL21, CD28, L1CAM, ALDH18A1, PITPNM3, DPY30, PAX2, FXN, MAPK3, RNF6, PDXP, GBA2, CYP2U1, ITGB2, NIPA1, DNM2, IL6ST,
XRCC1, UBAP1, IL6, TP53, KRT10, ASIC2, CCL5, SLC33A1, RBM45, PRDX5, NAAA, AP4M1, PF4, SCYL1, MAD2L1BP, ATP13A2, CPT1C, CTLA4, MAPK1, FAT2, TLR2, TECPR2, CXCR5, BSCL2, ATP1A1,
HLA-B, ATXN2, CX3CL1, DDHD1, CXCL16, PLP1, LRPPRC, KCNA2, SPAST, REN, HSPD1, HSPA1A, KIF5A, IL22, WASHC5, ARL6IP1, TARDBP, ACE, IL10, FA2H, IFT122, CYP7B1, PTHLH, FARS2, IL17F,
KIF1B, FCGRT, MMP9, HSPA14, IL1A, ICAM1, TIMELESS, TLR4, COL4A5, DAPK2
